Organism: Mus musculus
Source: Gene Ontology annotations
Aspect: biological process
Evidence codes: IEA electronic annotation

Genes annotated directly (1):
- Pdx1 (pancreatic and duodenal homeobox 1): involved in, IEA

GO term: cellular response to acadesine
Any process that results in a change in state or activity of a cell (in terms of movement, secretion, enzyme production, gene expression, etc.) as a result of an acadesine stimulus.
Identifier: GO:1904102
Parent terms: is a cellular response to nitrogen compound; is a cellular response to oxygen-containing compound; is a response to acadesine
